Organism: Homo sapiens
Source: Harmonizome dataset GeneRIF Biological Term Annotations
Set type: biological term
Association: gene-biological term associations from literature-supported statements describing functions of genes
Measurement: association by literature curation

Genes (67):
ADD1, AICDA, APP, AREG, BCL10, CAMK2G, CD34, CD40LG, CDK2AP1, CDKN2A, CEBPB, CLEC2B, CRLF1, CXCL12, ESR2, GC, GLI1, GRM5, HIF1A, HLA-A, HLA-B, HLA-DRB1, IL1A, IL6ST, INS,
ITGB1, ITGB2, JAG1, JAK1, JAK2, KIT, KITLG, KLF1, KLF3, KLRF1, LCRB, LIPE, LTBR, MALT1, MAPK1, MIER3, MPL, NR3C2, NRDC, NRIP1, OSTM1, PARG, PEX5, PHOX2B, PIM3,
PLA2G4C, PRKDC, RBBP4, SCP2, SERF1A, SHH, SNCA, SOD1, SPHK2, TAP1, TAP2, TLR2, TLR4, TLR5, TNF, TRIP6, TSHR

Set: autonomous
